Organism: Mus musculus
Source: miEAA, miRTarBase mature

microRNAs (3):
mmu-miR-24-3p, mmu-miR-124-3p, mmu-miR-425-5p

microRNA set: Gnb5
